Disease: erythrokeratodermia variabilis
Species: Homo sapiens
Database: GenCC gene-disease validity submissions
Identifier: MONDO:0017851

Genes (6):
- KDSR (3-ketodihydrosphingosine reductase): supportive (autosomal dominant, Orphanet) PMID:28575652
- KRT83 (keratin 83): supportive (autosomal dominant, Orphanet) PMID:27965375
- GJB4 (gap junction protein beta 4): supportive (autosomal dominant, Orphanet) PMID:23037955
- TRPM4 (transient receptor potential cation channel subfamily M member 4): supportive (autosomal dominant, Orphanet) PMID:30528822
- GJA1 (gap junction protein alpha 1): supportive (autosomal dominant, Orphanet) PMID:25398053
- GJB3 (gap junction protein beta 3): definitive (autosomal dominant, ClinGen) PMID:9843209 PMID:10594760; supportive (autosomal dominant, Orphanet) PMID:21564177
